Organism: Homo sapiens
Source: DisGeNET, all sources
Class: Anatomical Abnormality

Score 0.1 to 0.3 (29):
- ELN (elastin)
- EYA1 (EYA transcriptional coactivator and phosphatase 1)
- GTF2I (general transcription factor IIi)
- LIFR (LIF receptor subunit alpha)
- LIMK1 (LIM domain kinase 1)
- OCRL (OCRL inositol polyphosphate-5-phosphatase)
- PAX3 (paired box 3)
- DPF2 (double PHD fingers 2)
- RFC2 (replication factor C subunit 2)
- SCN9A (sodium voltage-gated channel alpha subunit 9)
- SIX1 (SIX homeobox 1)
- SMARCA4 (SWI/SNF related BAF chromatin remodeling complex subunit ATPase 4)
- SMARCB1 (SWI/SNF related BAF chromatin remodeling complex subunit B1)
- SMARCC2 (SWI/SNF related BAF chromatin remodeling complex subunit C2)
- SMARCE1 (SWI/SNF related BAF chromatin remodeling complex subunit E1)
- SOX4 (SRY-box transcription factor 4)
- SOX11 (SRY-box transcription factor 11)
- CLIP2 (CAP-Gly domain containing linker protein 2)
- ARID1A (AT-rich interaction domain 1A)
- TP63 (tumor protein p63)
- BAZ1B (bromodomain adjacent to zinc finger domain 1B)
- GTF2IRD1 (GTF2I repeat domain containing 1)
- SEMA3E (semaphorin 3E)
- TBL2 (transducin beta like 2)
- CHD7 (chromodomain helicase DNA binding protein 7)
- ARID1B (AT-rich interaction domain 1B)
- TWIST2 (twist family bHLH transcription factor 2)
- ARID2 (AT-rich interaction domain 2)
- UBR1 (ubiquitin protein ligase E3 component n-recognin 1)

Disease: Lacrimation abnormality
UMLS: C4021801
